Organism: Candida albicans SC5314
Source: Gene Ontology annotations
Aspect: cellular component
Evidence codes: IBA biological aspect of ancestor

Genes annotated directly: part of, IBA (4):
RFC2, RFC3, RFC4, RFC5

GO term: DNA replication factor C complex
A complex that loads the DNA polymerase processivity factor proliferating cell nuclear antigen (PCNA) onto DNA, thereby permitting processive DNA synthesis catalyzed by DNA polymerase. In eukaryotes the complex consists of five polypeptides.
Identifier: GO:0005663
Synonyms: activator 1 complex; RFC complex
Parent terms: is a protein-containing complex; part of replication fork
